Organism: Xenopus laevis
Source: Gene Ontology annotations
Aspect: cellular component
Evidence codes: ISS sequence or structural similarity

Genes annotated directly (1):
- ildr1.L (immunoglobulin-like domain containing receptor 1 L homeolog): located in, ISS

GO term: tricellular tight junction
An specialized occluding junction where three epithelial cells meet. It is composed of a branching network of sealing strands that run perpendicularly to the bicellular tight junction at the point of contact between three epithelial cells in an epithelial sheet.
Identifier: GO:0061689
Parent terms: is a tight junction
